microRNA set: regulation of muscle filament sliding (GO:0032971)
Species: Homo sapiens
Database: miEAA, GO Annotations indirect mature

microRNAs (3):
- hsa-let-7f-1-3p
- hsa-let-7g-3p
- hsa-let-7i-3p
